# capillary leak syndrome

Organism: Homo sapiens
Source: Rat Genome Database disease ontology annotations
Evidence codes: IAGP association of genotype and phenotype; ISO sequence orthology

A capillary disease characterized by hypotension, hypoalbuminemia, and hemoconcentration resulting from fluid and protein leakage out of capillaries into surrounding tissues.

Genes annotated directly (3):
- TLN1 (talin 1): IAGP from ClinVar PMID:25741868
- PTPRB (protein tyrosine phosphatase receptor type B): treatment, ISO PMID:31348125
- PON1 (paraoxonase 1): susceptibility, IAGP PMID:24808988

Identifier: DOID:14400
Synonyms: capillary leak syndromes; Clarkson disease; clinical capillary leak syndrome; systemic capillary leak syndrome
Parent terms: is a capillary disease; is a syndrome
